# GO0070888 e box binding

Organism: Mus musculus
Source: miEAA, miRWalk GO mature

microRNAs (29):
- mmu-let-7c-5p
- mmu-miR-122-5p
- mmu-miR-124-3p
- mmu-miR-126a-3p
- mmu-miR-126a-5p
- mmu-miR-136-5p
- mmu-miR-141-3p
- mmu-miR-15a-5p
- mmu-miR-17-5p
- mmu-miR-181a-5p
- mmu-miR-190a-5p
- mmu-miR-19b-3p
- mmu-miR-1a-3p
- mmu-miR-200a-3p
- mmu-miR-200b-3p
- mmu-miR-200c-3p
- mmu-miR-26a-5p
- mmu-miR-324-3p
- mmu-miR-340-5p
- mmu-miR-34b-5p
- mmu-miR-363-3p
- mmu-miR-425-5p
- mmu-miR-429-3p
- mmu-miR-449a-5p
- mmu-miR-451a
- mmu-miR-709
- mmu-miR-758-3p
- mmu-miR-7b-5p
- mmu-miR-9-5p
